ZKSCAN5 (zinc finger with KRAB and SCAN domains 5)
Homo sapiens, ChEA3 tissue library, lung

Content: genes co-expressed with the factor in samples of this tissue

Co-expressed genes (300):
TEX10, ESCO2, DNAJC2, CDC27, PSMD9, DDX52, LINC02693, CCDC150, DDX10, CEP97, SFXN5, POLR1G, POLQ, PHLPP2, SKA1, ZC3H14, EXOSC2, GTPBP10, UTP15, ANAPC1, CENPP, SCO1, NDUFS1, HAUS8, METTL8,
BRIP1, KNL1, TBC1D31, KCNJ14, UGGT2, RABEPK, SPECC1, LSM8, TYRO3, CMSS1, CARS1, SGO1, POLR3A, ZNF229, FERRY3, WDR12, LIN54, GINS3, ZNF480, TIPIN, DHX57, TRUB2, FBXO22, CPSF2, COA7,
MEAK7, NAA25, CHEK2, NCBP1, WDR62, XRCC2, MEIOC, ZNF221, MTG2, GSTCD, METTL2B, DDX18, SLC60A2, MPLKIP, NDUFAF5, ORC6, GJC1, HERC4, TUBGCP5, TTL, NOL9, SPATA33, PTCD2, CACNG8, DUS4L,
ZNF695, WDR43, MOCS3, FANCB, FRMD5, PCNX4, RFT1, ZNF286A, RBM28, DBF4, METTL6, FIRRM, R3HDM1, POFUT3, WDR76, ZNF773, POLR2D, PMS2, NUP93, AP5Z1, PANK1, SMYD4, TTPAL, KNTC1, CENPK,
UHRF1, CEP152, HELLS, STXBP4, MRPS27, SMG9, HARS1, DIAPH3, THOC5, RAD51D, POLR1A, IRGQ, KNOP1, KLF17, SCN8A, WDHD1, PSMG4, SLC16A2, PCGF6, C9orf85, ZNF112, AFG2A, SLC25A13, STIL, DMC1,
A1BG, SFXN1, RBL1, APC2, COG8, AC027612.6, ZNF74, GAREM2, NUP155, SURF6, PDCD11, RPGRIP1L, NAV3, ZNF225, GPATCH1, ELOC, TRIM73, SNRPD1, SPC24, RP1L1, NLE1, TOP3A, ZFP64, GEMIN5, MRPL3,
EIF2S2, EMC8, KIF18A, CLTCL1, MED17, POLA2, CEP295, NEU3, TRMT5, AP4E1, FIGN, NKPD1, DENND1A, AFG1L, GREB1L, ERCC6L, LETM1, ZNF576, ZNF124, PRR11, SPDL1, ZSCAN22, NETO2, ALS2, POPDC1,
POLR1B, ZNF714, MYPN, PMS2CL, PTCD1, NUP43, CTD-2206N4.4, SACS, GEN1, ANLN, PCLAF, CRPPA, KIF23, RTTN, ZNF562, GTSE1, PUS7L, B3GALNT2, ZNF543, NRDE2, MMS22L, FAM161A, ZNF557, POLE, RP11-74M13.4,
CKAP2L, PALS2, ZNF7, PPIP5K2, DHODH, FOXL2NB, SBF2, SPC25, ZYG11A, WDR36, MED9, CENPO, TRIM37, ARHGEF39, CRYBB2P1, FAM111B, ZNF8, AKR7L, ESPL1, PAAF1, MYO19, SEC23IP, CEP89, RAD54B, FAM86DP,
TPX2, EFCAB11, AL136097.1, SLC38A9, RIN1, ZNF526, TEX15, CLPB, BUB1, PRR19, LYRM7, ALDH7A1, CENPI, DNAH14, TBC1D32, AVL9, SEH1L, MPHOSPH9, ESCO1, PKD1L2, MOK, SHC4, AP1M1, MELK, HECW1,
TMEM120B, NOL10, LRP1B, CCDC77, MTBP, ZNF667, MCM10, CLSPN, GINS1, ZCCHC4, TPM3P9, C18orf54, ZNF674, TICRR, ZNF544, ARHGAP11B, LCLAT1, GART, WDR3, NUBPL, GAS2L3, GBA1LP, COX11, SHCBP1, AP5S1,
MSH6, HRG, CENPL, CCN6, FAM133B, SRD5A1, RPL7L1, GMPS, HACD3, USP45, ZNF556, CHRNA5, GATB, POP1, ZNF280C, ANKRD18B, C2CD3, CCDC144A, NOM1, MRPS30, XKR9, EPM2A, ST3GAL2, RP11-192H23.4, L2HGDH
